Unilateral lung agenesis
Homo sapiens, Human Phenotype Ontology gene annotations

Lack of development of one lung.

Identifier: HP:0030707
Synonyms: Unilateral pulmonary agenesis
Parent terms: is a Aplasia/Hypoplasia of the lungs

Genes with this phenotype in their diseases (1):
- SON (SON DNA and RNA binding protein): ZTTK syndrome (OMIM:617140, 1/7); ZTTK syndrome (ORPHA:500150, occasional)
